# UAUGUAA

Organism: Rattus norvegicus
Source: miEAA, miRBase Seed family mature

microRNAs (1):
rno-miR-379-3p
